Organism: Homo sapiens
Source: MSigDB 2026.2.Hs, GO biological process

Members (26):
CALHM1, CALHM3, CBR4, CPSF6, CPSF7, FARSA, FARSB, GRIA3, GRIN1, GRIN2B, HSD17B8, KCNC2, KRT1, KRT10, MAT2A, NUDT21, PKD1, PKD2, RRM1, RRM2, SGTB, SYT1, TMEM120A, TMEM120B, ZNF746,
ZNF777

Gene set: GOBP_PROTEIN_HETEROOLIGOMERIZATION
protein heterooligomerization
Exact source: GO:0051291
